Disease: mitochondrial complex IV deficiency nuclear type 10
Species: Homo sapiens
Database: Alliance of Genome Resources disease annotations
Description: A COX deficiency, benign infantile mitochondrial myopathy that has material basis in homozygous mutation in the COX14 gene on chromosome 12q13.12.
Identifier: DOID:0070496
Synonyms: MC4DN10
Parent terms: is a autosomal recessive disease; is a COX deficiency, benign infantile mitochondrial myopathy
Evidence codes: IAGP association of genotype and phenotype

Associated genes (1):
- COX14 (cytochrome c oxidase assembly factor COX14): implicated, IAGP
